Organism: Caenorhabditis elegans
Source: WormEnrichr library GO Biological Process 2018
Set type: genes annotated to a Gene Ontology biological process

Genes (11):
- R07E4.3 (Cytochrome b-c1 complex subunit 8)
- T02H6.11 (Cytochrome b-c1 complex subunit 7)
- C14B9.10 (Complex III subunit 9)
- mppb-1 (Mitochondrial-processing peptidase subunit beta)
- F45H10.2 (Cytochrome b-c1 complex subunit 8)
- T27E9.2 (Cytochrome b-c1 complex subunit 6)
- isp-1 (Cytochrome b-c1 complex subunit Rieske, mitochondrial)
- ucr-1 (Cytochrome b-c1 complex subunit 1, mitochondrial;Peptidase M16 C-terminal domain-containing protein)
- cyc-2.2 (putative cytochrome c 2.2)
- cyc-1 (Cytochrome c domain-containing protein)
- cyc-2.1 (Cytochrome c 2.1)

Set: mitochondrial electron transport, ubiquinol to cytochrome c (GO:0006122)
